Compound: PHOSALONE
Species: Homo sapiens
Database: Probes & Drugs

Targets (6):
- CYP3A4 (cytochrome P450 family 3 subfamily A member 4): biochemical pActivity 6.1
- FFP: biochemical pActivity 4.25
- HPGD (15-hydroxyprostaglandin dehydrogenase): biochemical pActivity 4.45
- HSD17B10 (hydroxysteroid 17-beta dehydrogenase 10): biochemical pActivity 4.6
- LMNA (lamin A/C): biochemical pActivity 4.65
- TDP1 (tyrosyl-DNA phosphodiesterase 1): biochemical pActivity 4.55
